# TET3 (tet methylcytosine dioxygenase 3)

Organism: Homo sapiens
Source: ChEA3, GTEx co-expression library
Content: the 300 genes whose expression follows the factor's most closely across GTEx samples

Co-expressed genes (300):
KLC3 PKP1 GJB3 KRT80 DSC3 CTNNBIP1 SERPINB5 EXPH5 ZNF750 TINCR ADGRF4 POF1B TUFT1 ABCA12 PERP COL17A1 POU2F3 NIPAL4 SDR42E1 SACK1C ETV3 LIPM TFAP2A DSP PLA2G4F
TLCD3A DMKN NECTIN4 KCNK7 BNIPL SACK1B IFFO2 DSG1 TRIM29 RAPGEFL1 SBSN FOXN1 SACK1G ACER1 JUP LGALSL RDH12 TGM5 RNF227 GAN TMPRSS13 EFNA3 LY6G6C BPIFC NKPD1
DSC1 ALOXE3 SDR9C7 WFDC5 ADGRF2P BICD2 IRF6 CERS3 EFNA4 IL20RB PARD6G HR HS3ST6 SERPINA12 KRTDAP TMEM45A THEM5 DEGS1 CAMSAP3 DEGS2 FAM110A TP63 KLK7 KDM2B CASP14
CARD14 GJB4 KRT10 PLA2G4E STARD5 ALOX12B LINC00640 CYP4F22 AADACL2 SLC39A2 SDC1 SERPINB7 KRT1 EPHX3 REEP4 PGLYRP3 HOPX TMEM154 LGALS7 NIPAL1 PKP3 CDHR1 RCC2 RPS6KB2 ANKRD35
GJB5 UNC93A VAV3 GATA3 CAPNS2 CLDN1 XKRX IPPK CENPP CWH43 PNPLA1 SPPL3 CLEC2A KLK5 CDC42BPG ZBTB7B PSAPL1 EDDM13 LIPK RDH13 SERPINB8 LAMB4 ARHGEF5 IL36R LYPD5
KLRF2 CDCA4 ELOVL4 GLTP KLF5 TFAP2C RORA SLC46A2 TNS4 LTB4R2 IL20RA ATP7A PPP1R13L CD1A CDSN MPZL3 ATP6V1C2 INAVA LINC02247 EPHB3 CCDC120 SLC35F2 BLMH AHNAK2 KLF4
SPTSSB DLX3 ZNF440 ALDH3B2 LYPD6B IL36RN RNF39 SP6 PLEKHN1 KPLCE C3orf52 MYCL LYPD3 RAB38 HOXC13-AS PGLYRP4 LINC01805 DLX5 KPRP TMEM254 ACVR1B EVPL ELL3 FLG GSDMA
NECTIN1 GPR87 GPRIN2 GRHL2 LAD1 KRT77 KLF3 PLA2G4E-AS1 TOP6BL CD207 ABHD12B SLC10A6 N4BP1 ASPRV1 SGPL1 WNT7B KRT23 CBLC DAPL1 KLK11 ZNF57 STK24 IGFL3 LORICRIN LRIT2
SPTLC3 FLG2 IL17RE ESRP1 HNRNPA1P33 SDR16C5 TUT7 LRP4-AS1 SGPP2 LTB4R TRIM35 IL36B ZNF273 XCR1 HMGCR TMEM79 IL18 RALBP1 MLANA MARK2 MLIP-IT1 LINC02560 C2CD4D CPA4 KLHL18
VANGL2 IL37 CASZ1 GRHL1 PGAP2 RARG OVOL1-AS1 CALML5 KRT14 PLA2G2F GM2A GGT6 SERPINB12 TCHP ANO9 HLA-DQB2 SLC61A1 PHLDB3 TNFRSF18 MAP3K1 LCE2B OTULIN SYT8 SAPCD1 AATBC
ACVR2A SULT2B1 COL7A1 MGME1 WNT3 IGFL2 ZNF385A CHD8 ACAD9 NCCRP1 IDE WNT16 DGKA ARHGEF19 AMMECR1 NLRP10 TRPM1 LINC01550 TNFRSF19 BCL11B UGT3A2 PLA2G3 SH2D3A NOD2 RAB40C
BARD1 TYR SLC12A9-AS1 SH3BP2 RHOV SLURP1 DLK2 ELOVL1 CCDC137 C6orf15 GAL3ST4 CD44 PTBP3 LCE1C MTMR1 ARF6 SCEL LINC01254 OVCH2 CHMP4C GSDMC OSBPL2 CARD18 LCE1B WNT4
